# PMC2196458__F7

Organism: Homo sapiens
Source: Harmonizome dataset PFOCR Pathway Figure Associations 2024
Set type: pathway
Association: protein-pathway associations extracted from figures in published literature
Measurement: association by literature curation

Fas-signaling pathways in relation to the cytoskeletal networks, the Golgi-sorting compartment, and the surface membrane (Pathway Figure Optical Character Recognition, )

Genes (7):
GC EGFR FAS EGF FASLG BID FADD

Study: PMC2196458
Link: https://pfocr.wikipathways.org/figures/PMC2196458__F7.html
